Organism: Macaca mulatta
Source: Gene Ontology annotations
Aspect: molecular function
Evidence codes: IEA electronic annotation

Genes annotated directly (1):
- IP6K2: enables, IEA

GO term: inositol hexakisphosphate 5-kinase activity
Catalysis of the reaction: 1D-myo-inositol hexakisphosphate + ATP = 5-diphospho-1D-myo-inositol 1,2,3,4,6-pentakisphosphate + ADP.
Identifier: GO:0000832
Synonyms: ATP:1D-myo-inositol-hexakisphosphate 5-phosphotransferase activity
Parent terms: is a inositol hexakisphosphate kinase activity
